short-chain collagen trimer
Homo sapiens, Harmonizome dataset COMPARTMENTS Text-mining Protein Localization Evidence Scores

Any collagen trimer that does not form fibrils and that is relatively short compared to the collagen trimers that do form fibrils. (Gene Ontology, GO_0005598)

Set type: cellular component
Association: protein-cellular component associations from automated text-mining of biomedical literature
Measurement: association by text-mining

Genes (112):
- COL10A1 (collagen type X alpha 1 chain)
- ACAN (aggrecan)
- SOX9 (SRY-box transcription factor 9)
- IHH (Indian hedgehog signaling molecule)
- COL8A1 (collagen type VIII alpha 1 chain)
- COL8A2 (collagen type VIII alpha 2 chain)
- COL2A1 (collagen type II alpha 1 chain)
- LRRC17 (leucine rich repeat containing 17)
- MMP13 (matrix metallopeptidase 13)
- RUNX2 (RUNX family transcription factor 2)
- COL13A1 (collagen type XIII alpha 1 chain)
- PTHLH (parathyroid hormone like hormone)
- OTOL1 (otolin 1)
- ITM2A (integral membrane protein 2A)
- ALPL (alkaline phosphatase, biomineralization associated)
- ALPG (alkaline phosphatase, germ cell)
- ALPP (alkaline phosphatase, placental)
- SPP1 (secreted phosphoprotein 1)
- NPR2 (natriuretic peptide receptor 2)
- BMP2 (bone morphogenetic protein 2)
- BMP6 (bone morphogenetic protein 6)
- SOX5 (SRY-box transcription factor 5)
- ITM2C (integral membrane protein 2C)
- FGFR3 (fibroblast growth factor receptor 3)
- SOX6 (SRY-box transcription factor 6)
- BGLAP (bone gamma-carboxyglutamate protein)
- PTH (parathyroid hormone)
- COMP (cartilage oligomeric matrix protein)
- ADAMTS5 (ADAM metallopeptidase with thrombospondin type 1 motif 5)
- C1QTNF5 (C1q and TNF related 5)
- TGFB3 (transforming growth factor beta 3)
- CHST6 (carbohydrate sulfotransferase 6)
- PRG4 (proteoglycan 4)
- CILP (cartilage intermediate layer protein)
- C1QC (complement C1q C chain)
- COL1A1 (collagen type I alpha 1 chain)
- TGFB1 (transforming growth factor beta 1)
- CD44 (CD44 molecule (IN blood group))
- SRY (sex determining region Y)
- MATN1 (matrilin 1)
- MUSTN1 (musculoskeletal, embryonic nuclear protein 1)
- ADAMTS3 (ADAM metallopeptidase with thrombospondin type 1 motif 3)
- FRK (fyn related Src family tyrosine kinase)
- GSPT1 (G1 to S phase transition 1)
- BMP7 (bone morphogenetic protein 7)
- PTH1R (parathyroid hormone 1 receptor)
- ADAMTS4 (ADAM metallopeptidase with thrombospondin type 1 motif 4)
- MFRP (membrane frizzled-related protein)
- FOXA3 (forkhead box A3)
- FGF23 (fibroblast growth factor 23)
- TNFAIP6 (TNF alpha induced protein 6)
- IBSP (integrin binding sialoprotein)
- NOG (noggin)
- BGN (biglycan)
- MIA (MIA SH3 domain containing)
- CNMD (chondromodulin)
- EXT2 (exostosin glycosyltransferase 2)
- NPPC (natriuretic peptide C)
- PLA2G5 (phospholipase A2 group V)
- THY1 (Thy-1 cell surface antigen)
- FMOD (fibromodulin)
- MMP1 (matrix metallopeptidase 1)
- PTCH1 (patched 1)
- TECR (trans-2,3-enoyl-CoA reductase)
- MEF2C (myocyte enhancer factor 2C)
- MAFB (MAF bZIP transcription factor B)
- HYAL1 (hyaluronidase 1)
- GDF5 (growth differentiation factor 5)
- SPARC (secreted protein acidic and cysteine rich)
- COL5A2 (collagen type V alpha 2 chain)
- SLC20A2 (solute carrier family 20 member 2)
- TNC (tenascin C)
- CBLN1 (cerebellin 1 precursor)
- FZD7 (frizzled class receptor 7)
- NID2 (nidogen 2)
- KRT12 (keratin 12)
- BMP4 (bone morphogenetic protein 4)
- KLF10 (KLF transcription factor 10)
- DCN (decorin)
- ITM2B (integral membrane protein 2B)
- MMP3 (matrix metallopeptidase 3)
- FGF2 (fibroblast growth factor 2)
- MATN3 (matrilin 3)
- SP3 (Sp3 transcription factor)
- EXT1 (exostosin glycosyltransferase 1)
- SCIN (scinderin)
- GLI1 (GLI family zinc finger 1)
- MC3R (melanocortin 3 receptor)
- FN1 (fibronectin 1)
- ADCY9 (adenylate cyclase 9)
- WNT7A (Wnt family member 7A)
- CNTN1 (contactin 1)
- CPN1 (carboxypeptidase N subunit 1)
- IGF1 (insulin like growth factor 1)
- KCNAB2 (potassium voltage-gated channel subfamily A regulatory beta subunit 2)
- FRZB (frizzled related protein)
- TGFB2 (transforming growth factor beta 2)
- ADAM12 (ADAM metallopeptidase domain 12)
- DDR2 (discoidin domain receptor tyrosine kinase 2)
- KRT3 (keratin 3)
- ITGA1 (integrin subunit alpha 1)
- DPT (dermatopontin)
- TGFBI (transforming growth factor beta induced)
- PLA2G2A (phospholipase A2 group IIA)
- FGF7 (fibroblast growth factor 7)
- IGFBP5 (insulin like growth factor binding protein 5)
- NID1 (nidogen 1)
- TJP1 (tight junction protein 1)
- SMAD7 (SMAD family member 7)
- CRYAB (crystallin alpha B)
- MMP14 (matrix metallopeptidase 14)
- LOX (lysyl oxidase)
